Leukemia_Stumpel09_20genes_2D
Homo sapiens, GeneSigDB

Table S2. The top 20 of genes most significantly hypermethylated in each genetic subtype of infant ALL (acute lymphoblastic leukemia) (compared with the other subgroups) are listed in order of decreasing statistical significance  Top20 methylated in wild-type MLL cases: (permutation testing (global test): p-value=0)

Tissue: Leukemia
Study organism: Human
Platform: Agilent Array (custom)
Source paper: PMID 19855078, TableS2d1

Genes (16):
- PAX9 (paired box 9)
- FIZ1 (FLT3 interacting zinc finger 1)
- PARVB (parvin beta)
- MEIS1 (Meis homeobox 1)
- AQP10 (aquaporin 10)
- ZNF20 (zinc finger protein 20)
- BMERB1 (bMERB domain containing 1)
- TMEM209 (transmembrane protein 209)
- PCDHGA1 (protocadherin gamma subfamily A, 1)
- PRKD2 (protein kinase D2)
- CDC16 (cell division cycle 16)
- LRP1B (LDL receptor related protein 1B)
- PRKCG (protein kinase C gamma)
- EIF1AY (eukaryotic translation initiation factor 1A Y-linked)
- ZIM2 (zinc finger imprinted 2)
- SPECC1 (sperm antigen with calponin homology and coiled-coil domains 1)
